Organism: Homo sapiens
Source: Harmonizome dataset GeneRIF Biological Term Annotations
Set type: biological term
Association: gene-biological term associations from literature-supported statements describing functions of genes
Measurement: association by literature curation

Genes (36):
ANXA10 BRAF BRCA2 CDKN2A COMT CYP17A1 CYP1A1 EPCAM ESR1 ESR2 FAS KAT2A LIG4 LRRFIP2 MAX MDM2 MLH1 MLH3 MRE11 MSH2 MSH3 MSH6 MTHFR NBN OGG1
PCNA PMS2 PTPRG RAD50 RINT1 RNASEL TERT TP53 XRCC1 XRCC2 XRCC3

Set: lynch
